Organism: Danio rerio
Source: Gene Ontology annotations
Aspect: biological process
Evidence codes: ISS sequence or structural similarity

Genes annotated directly (1):
- tmco1 (transmembrane and coiled-coil domains 1): involved in, ISS

GO term: ER overload response
The series of molecular signals initiated by the accumulation of normal or misfolded proteins in the endoplasmic reticulum and leading to activation of transcription by NF-kappaB.
Identifier: GO:0006983
Synonyms: endoplasmic reticulum overload response; EOR; ER-overload response
Parent terms: is a ER-nucleus signaling pathway; is a response to endoplasmic reticulum stress; is a cellular response to biotic stimulus
